Organism: Mus musculus
Source: UniBind robust binding sites (part 3 of 5)
Method: ChIP-seq peaks with a well-placed motif match, within 1000 bases of a transcription start site; from most of the collection's experiments

Genes with a site, most supported first, continued:
4931415C17Rik Champ1 Letm2 ENSMUSG00000043794 ENSMUSG00000110127 Mfhas1 Lrp2bp Ankrd37 ENSMUSG00000087266 Gm10033 Borcs8 ENSMUSG00000079033 Rpl18a Mvb12a Zfp709 Tpm4 Fam32a Smim7 Prmt9 Mmaa ENSMUSG00000097174 Otud4 Il15 Dhps ENSMUSG00000064494
Dpep2 Smpd3 Zfp821 Exosc6 Cmip Gm45747 Gins2 ENSMUSG00000097773 Cdt1 Vps9d1 Arv1 Tsnax Gm26759 Itgb1 Zfp1006 Tmem123 Zfp558 Zfp846 Slc37a4 Sdhd Timm8b Prmt2ip Stoml1 Pigb Pigbos1
Cilk1 Bckdhb Gm36278 Cep162 Rbm15b Tmem115 Rbm5 Rbm6 Gm37401 Celsr3 Ccdc51 Tma7 1110059G10Rik Kif15 Lars2 Pqbp1 Timm17b Med14 Gm14634 Rbmx Mtm1 Fam90a1b Apoo Snx12 Bclaf3
Tlr8 Mrpl15 Gm28095 Prim2 1700001G17Rik Tmem131 Gm3617 Il1r1 Tex30 Gm37535 Ormdl1 Pms1 Gm28778 Maip1 Tyw5 Mpp4 Nbeal1 Pikfyve Atic Fn1 Apol7d ENSMUSG00000093843 Arpc2 Cul3 Pid1
Gm28199 Gm53038 Mcm6 Srgap2 Ptpn7 Ptprv Ptgs2 Ptgs2os Gm29291 Gm9530 Cep350 ENSMUSG00000102833 Zbtb37 Gas5 Gm26224 Prrc2c Kifap3 Tada1 Mgst3 Cd48 ENSMUSG00000103083 Slamf9 Mir6904 H3f3a H3f3aos
Dusp10 1700056E22Rik Cenpf Lrp11 Katna1 Fuca2 Nhsl1 Ifngr1 Pex7 Echdc1 ENSMUSG00000110830 Afg1l Ostm1 Atg5 Mcm9 Anapc16 Ascc1 Ddx50 Pcnt Itgb2 Gm49325 Trappc10 Dazap1 Btbd2 Sgta
Zbtb7a Dapk3 ENSMUSG00000053603 Uqcc6 ENSMUSG00000054027 Gm48195 Washc3 ENSMUSG00000089146 Mrpl42 ENSMUSG00000112544 ENSMUSG00000090665 Pip4k2c Cnpy2 Suox Ormdl2 Sarnp Gas2l1 Peli1 Gm12043 Pus10 Pex13 Pwwp2a Hnrnph1 9530068E07Rik Guk1
Smcr8 Fbxw10 Gm12311 Gm12319 Dhx33 Med31 4930563E22Rik Pafah1b1 Mettl16 Dph1 Timm22 ENSMUSG00000081828 Rad51d Ccl6 Pctp Gm11540 Kat7 Gm11520 B230217C12Rik Msl1 Wipf2 Krt10 Plekhh3 Map3k14 ENSMUSG00000078635
Limd2 ENSMUSG00000075480 Kpna2 ENSMUSG00000045065 Gga3 Mrps7 Wbp2 Rhbdf2 Gm11792 Gm22748 Rrm2 ENSMUSG00000113745 Tmem18 Gm20403 Klhdc1 Nin ENSMUSG00000112950 Snapc1 Actn1 Rnf113a2 Aldh6a1 Lin52 Fcf1 Arel1 Tmed10
Gm47819 Gm47863 Ttll5 Erg28 Gtf2a1 Ccdc88c Pld4 Ighv1-47 Cdca7l Idi1 Gm48574 Zscan26 Zfp322a H2bc3 H2ac5-ps ENSMUSG00000106595 Dusp22 Smim13 Gm34466 Atxn1 5033430I15Rik Spin1 Dok3 Neudnr Hnrnpk
Rmi1 Ercc6l2 Trip13 Brd9 ENSMUSG00000112964 Gm47469 Cox7c Zfyve16 Polk Cert1 Enc1 Btf3 Gm9828 Cenph Gpbp1 Mtrex Dhx29 Gm41071 Rpl15 Nkiras1 Ppp3cb ENSMUSG00000099966 Ndst2 Gm49156 Or4e2
Ap1g2 Mdp1 Ift88 Eef1akmt1 1700039M10Rik ENSMUSG00000102151 Gm49200 Slc25a30 Tsc22d1 Ccdc122 Lacc1 Gm49001 Diaph3 Sub1 ENSMUSG00000115715 Lrp12 Rad21 Med30 Ext1 Gm49212 Asap1 Ly6e Ly6a Scrib Gm22107
Tst Mpst Ankrd54 Mief1 4930483J18Rik Polr3h Srebf2 Nfam1 Gtse1 Pus7l Irak4 Kmt2d Dip2b Galnt6 Eif4b Slc61a1 Cbx5 Nagpa Gm25805 ENSMUSG00000076258 Bfar Pphln1-ps1 Mir484 Cep20 Ppil2
Gm49684 Slc25a1 Ap2m1 Kpna1 Cd200r4 Zbtb11 ENSMUSG00000102101 App Scaf4 Setd4 Tfb1m 1700102H20Rik Rgmb Zfp229 Zfp40 Traf7 Snord60 Rab26os Rab40c Pigq Bak1 Lemd2 Gm49773 Kctd20 ENSMUSG00000117080
Zfp871 ENSMUSG00000091968 Zfp81 Myo1f C4b Lsm2 ENSMUSG00000073415 Csnk2b Gpank1 ENSMUSG00000079505 Cchcr1 Tcf19 Mdc1 Mrps18b Ppp1r10 Mrps18a Polr1c Yipf3 Mrpl2 Klc4 Safb2 Safb Dus3l Tnfsf14 Gm49871
Smchd1 Ltbp1 Fez2 Thada Lrpprc Gm1976 Gm50096 Ccny Slc39a6 Elp2 Map3k2 Egr1 Sil1 Gm50149 Ube2d2a Zmat2 Gm26672 Pcdhga11 Rnf14 Prelid2 Zfp608 Wdr7 Sec11c ENSMUSG00000117889 Gm41790
Gm50230 Pold4 ENSMUSG00000117966 Kat5 Rela Ehbp1l1 Gm16538 Atl3 Ms4a4a C730002L08Rik 2410080I02Rik Tjp2 Pabir1 Exoc6 Myof Cep55 Aldh18a1 Btrc ENSMUSG00000114673 Gm50196 ENSMUSG00000043623 Fam204a Gm22365 Nmt2 Celf2
Il15ra Psd4 Man1b1 Fut7 Edf1 Tor1b Gpr107 D330023K18Rik Eng Tor2a Hspa5 Ggta1 Pdcl Golga1 Mettl5 ENSMUSG00000085735 Gm13632 Sp3 Lnpk ENSMUSG00000087205 Ift70a1 Nup35 Med19 Tmx2 Gm28635
Spi1 Ddb2 Ambra1 Cry2 Commd9 Nusap1 Oip5 Mapda Lcmt2 Hypk Zfp661 Bub1 Idh3b Adissp ENSMUSG00000085709 Gm38221 Zfp120 Apmap Tm9sf4 Kif3b Zfp341 ENSMUSG00000097602 Gm14215 Sgk2 Tomm34
Ptpn1 Arfgap1 Zgpat Arfrp1 Prpf6 Myef2l Ythdf3 Hltf ENSMUSG00000102715 Noct Naa15 Gm38160 Ufm1 Ctso Mex3a Krtcap2 Psmb4 H2ac18 Gm20634 Acp6 Slc22a15 ENSMUSG00000088016 ENSMUSG00000105355 Gm43331 Rap1a
Eeig2 Gm42994 Gm43010 Larp7 Zgrf1 Ap1ar Papss1 Cisd2 Manba Gm42822 Cfap418 ENSMUSG00000106355 Trp53inp1 Ints8 Osgin2 Lyrm2 Rngtt Gm11934 Smu1 Galt Rnf38 Exosc3 Shb Erp44 Invs
ENSMUSG00000083735 Alad Col27a1 Tnfsf8 Gm49891 Atg4c Yipf1 Magoh Trappc3 Psmb2 Snhg12 Pafah2 ENSMUSG00000066178 Arhgef10l Prdm2 ENSMUSG00000078494 Mtor Exosc10 Rere Klhl21 Gm9768 Mib2 Gatad1 Abcb1a Dmtf1
Gm29254 Tomm7 Chpf2 Nrbp1 Gm9970 D5Ertd579e Gm43020 Gm43181 ENSMUSG00000029089 Pcdh7 4932441J04Rik 5830416I19Rik Wdr19 Pds5a Gm43323 Commd8 Ppat Paics Mob1b ENSMUSG00000060183 Gm2673 Nudt9 Spp1 Gm42793 Zfp326
Btbd8 Rps19-ps8 ENSMUSG00000072769 Gm15559 Ddx54 Rita1 Atxn2 Diablo Vps33a Vkorc1l1 Orai2 Cops6 Adap1 Snx8 Usp12 ENSMUSG00000104845 Rasl11a Hmgb1 ENSMUSG00000085264 St7 Gm38294 Trbv10 Rny1 Vmn1r4 Abcg2
Gm26628 Mat2a Particl ENSMUSG00000108264 Loxl3 Dok1 Bola3 Pcbp1 Gm44204 Slc25a26 Gm22591 Gm44154 Mir706 Bcl2l13 Gm44148 Smco3 Strap Etfrf1 Cnot3 ENSMUSG00000085039 Zfp78 Zfp606 Lig1 Zswim9 ENSMUSG00000087915
Zfp541 Snrpd2 Tomm40 Lncob1 Bcl3 Pou2f2 Snrpa Actmap Rasgrp4 Gm26920 Zfp566 Haus5 Gm21982 ENSMUSG00000099536 Gpi1 Gm12758 ENSMUSG00000086526 ENSMUSG00000097509 Zfp715 Gm18905 Ptov1 Rras Mir7055 Kcna7 Saal1
Prmt3 E030018B13Rik Gm32633 Mtmr10 Gm45212 Mphosph10 Mcee AU020206 Hddc3 Gm44899 Efl1 Saxo2 Tmem126a Gm44907 Tmem126b Alg8 Uvrag Gm45185 Clpb Stim1 Gm44550 Rexo5 Eri2 Arhgap17 Sh2b1
Ino80e Hirip3 Zfp747l1 Ppp2r2d Mapk1ip1 Zfp511 Tubgcp2 Mrpl23 Nadsyn1 Fadd Map2k7 Gm49320 4833411C07Rik Naxd Rasa3 Vps36 Smim19 Slc20a2 Plpp5 Gm45413 Mak16 Ubxn8 Dusp4 ENSMUSG00000054247 Wwc2
Hpf1 Yjefn3 Rfxank Armc6 Sugp2 Ssbp4 ENSMUSG00000080058 Rab8a Gm16091 Mcm5 Gm8077 Rfx1 C330011M18Rik Rad23a Snx20 Chd9 Csnk2a2 Slc7a6os Prmt7 Pdf Ist1 Vac14 Gse1 ENSMUSG00000097812 Ccsap
Gm16237 Alkbh8 Msantd4 Sesn3 Pin1 Swsap1 Snx19 ENSMUSG00000111109 Chek1 Gm26787 Gm30373 Arcn1 Gm47596 Cep164 Zw10 ENSMUSG00000105991 Atm Ireb2 Csk Arid3b Myo9a Senp8 Rplp1 Map2k1 Parp16
Anxa2 Gm47430 Snx14 Gk5 Gm38297 Ppm1m Hyal3 Dhx30 Lrrfip2 Gm26448 Snora62 Eif1b D830035M03Rik Ulk4 ENSMUSG00000110863 Tfe3 Gm6787 Ftsj1 ENSMUSG00000082855 Akap17b Lamp2 Stag2 Sash3 Amer1 Mir223hg
Yipf6 ENSMUSG00000081395 P2ry10b Btk Rps6ka3 Msl3 Gm15261 Rb1cc1 ENSMUSG00000090031 Terf1 Sdhaf4 ENSMUSG00000102495 Nabp1 Mars2 Satb2 Sgo2a Orc2 Gm15834 Gm20257 Fzd5 Xrcc5 Ctdsp1 Ankzf1 Atg9a Cab39
Ing5 Gm27184 Tmem185b Steap3 Il10 Nucks1 Rabif Kdm5b ENSMUSG00000077846 Camsap2 Nek7 Zbtb41 Vamp4 ENSMUSG00000088246 Dcaf8 Sdccag8 Cep170 Gm37069 Gm37074 Zbtb2 Ccdc28a Rps2-ps3 ENSMUSG00000097705 Gm15271 Cenpw
Mical1 Cd164 Pdss2 Mtres1 Asf1a Eif4ebp2 Cdk1 Ipmk Prmt2 Gm47976 Agpat3 Gm47992 Hacl2 Cdc34 ENSMUSG00000104429 Mob3a Izumo4 Eef2 Mrpl54 Gm38560 Gm40723 Metap2 Ube2n Gm33377 Gm47719
Gm47718 Gm33543 Cct2 Mirlet7i ENSMUSG00000112237 Mon2 Smarcc2 Mir8105 Drg1 Ascc2 H2az2 Wdpcp Mdh1 Ehbp1 Rel Fancl Ccdc88a Fbxw11 Canx Rmnd5b Trappc2b ENSMUSG00000093006 Zcchc10 ENSMUSG00000084212 Zfp39
ENSMUSG00000086063 Rasd1 Mief2 Mapk7 Tvp23b Ctc1 Fxr2 Nlgn2 Tmem256 Kctd11 2810408A11Rik Neurl4 Phf23 Slc16a13 Txndc17 4933427D14Rik Gm57849 Ovca2 Mir22hg Evi2b Crlf3 Atad5 Psmd11 Ccl2 Mrm1
Myo19 Pigw ENSMUSG00000098943 ENSMUSG00000105025 Srsf1 Gm11508 Abi3 Gngt2 Atp5mc1 Acly Arl4d Kif18b Cdc27 Myl4 Dcaf7 Amz2 Nup85 Snhg16 Snord1c Tnrc6c Endov A930037H05Rik Slc38a10 ENSMUSG00000085636 Csnk1d
Metrnl Rdh14 Gm49326 Ywhaq Gm4419 ENSMUSG00000057160 Klf11 Adi1 Gm29541 Ccdc71l Mipol1 Prps1l3 ENSMUSG00000113228 Sos2 Ppm1a Rdh12 Sipa1l1 Zfp410 Gm47484 Galc Gm47439 Atg2b Gskip Gm266 B3galnt2
Gm48017 H2ac6 Ripor2 ENSMUSG00000085603 Fars2 Lyrm4 Edn1 Kif13a Gm32834 Sptlc1 Gm16578 Faf2 Lman2 Idnk Gm48295 ENSMUSG00000021557 Fbp2 Fancc Cdk20 ENSMUSG00000113696 Uqcrb Ramacl Zfp708 Fastkd3 Mtrr
Med10 ENSMUSG00000114366 Homer1 ENSMUSG00000114055 Naip2 Nln Rpp14 Ube2e1 Gm21738 Zmiz1 Gm47920 Anxa11 Rft1 Sfmbt1 Tspan14 Pip4p1 Rnase4 Ang Mphosph8 Btf3-ps18 Micu2 ENSMUSG00000097303 ENSMUSG00000097997 ENSMUSG00000098626 Pbk
R3hcc1 9930012K11Rik Kbtbd7 Gm34643 Rbm26 Dnajc3 Ipo5 ENSMUSG00000095663 Klf10 ENSMUSG00000097232 Trps1 Mir1907 ENSMUSG00000115563 Efr3a Hgh1 Fbxl6 Slc52a2 Slc39a4 Rpl8 Polr2f 1700088E04Rik Pick1 Gm49486 Tab1 Gm23220
8430426J06Rik Slc25a17 ENSMUSG00000103520 Tef Cyb5r3 Gm49463 Pacsin2 Samm50 Cdpf1 Hdac10 C230037L18Rik Slc38a2 Amigo2 Rapgef3 Tuba1b ENSMUSG00000116223 ENSMUSG00000084688 Hnrnpa1 Anks3 Dnaaf8 ENSMUSG00000087168 Eef2kmt Snx29 Ercc4 Ube2v2
Fam162a Mix23 Ccdc191 Qtrt2 Cmss1 Zfp654 Cggbp1 Urb1 ENSMUSG00000023809 Prkn Pacrg Acat2 Zfp54 Zfp983 ENSMUSG00000117070 Prss27 Tsr3 Gnptg Wdr90 Mrpl28 Gm17382 Nudt3 Stk38 BC004004 Pim1
Ccdc167 ENSMUSG00000117434 Zfp811 Gm26693 Cyp4f13 Zbtb22 Agpat1 Ly6g6e H2-Q7 Gtf2h4 Atat1 Gnl1 Prr3 Cd2ap Supt3 Cdc5l B230354K17Rik Zfp959 Arhgap28 Emilin2 Gm31645 Fam98a Heatr5b Gpatch11 Rmdn2
Zfp36l2 Pigf Cript Foxn2 Map3k8 4833419F23Rik Thoc1 Esco1 Mib1 Npc1 Hrh4 ENSMUSG00000117504 Slc25a46 ENSMUSG00000092124 Wdr55 Yipf5 Gm4840 Tubb6 BC031181 Gm50313 Ier3ip1 ENSMUSG00000117732 Cndp2 Pitpnm1 Gm50251
Klc2 ENSMUSG00000117710 Scyl1 Fkbp2 Rtn3 Gm25855 Gm25894 ENSMUSG00000108414 Tex54 Gm50345 Tmem109 AW112010 Ms4a6c Ms4a6b Mrpl16 Gcnt1 Zfand5 Dock8 ENSMUSG00000117964 ENSMUSG00000117990 BC037704 Chuk Cwf19l1 Oga Casp7
ENSMUSG00000117790 Rpp38 Dnajc1 Anapc2 Ssna1 Brd3os Mrps2 Setx Rapgef1 ENSMUSG00000048316 Crat St6galnac6 Fpgs Gapvd1 Psmd5 Arpc5l Ppig Ssb Sp3os Mtch2 ENSMUSG00000075020 Cd44 Platr8 Ivd Serinc4
Gatm Coxfa4l3 Mrps5 Bcl2l11 Slc20a1 Siglec1 ENSMUSG00000087405 Gm14052 Gpcpd1 Tasp1 Crnkl1 Fkbp1a ENSMUSG00000087433 Trib3 Nfs1 Romo1 Ralgapb Ttpal Pigt Snx21 Cass4 Atp5f1e Lsm14b Mrps28 C030034L19Rik
Ca2 ENSMUSG00000082766 Mfn1 Plk4 Gm38000 ENSMUSG00000106553 B430305J03Rik Rsrc1 Fnip2 4930589L23Rik ENSMUSG00000102191 Gm16000 Plrg1 Gba1 Atp8b2 Ints3 Cdc42se1 Mllt11 Golph3l Gm42671 Mtmr11 H3c13 Rbm8a 6330549D23Rik Gm25199
Phtf1 Phtf1os Gm35507 Strip1 ENSMUSG00000078604 ENSMUSG00000105371 Gm43653 Lyn ENSMUSG00000083186 Bpnt2 ENSMUSG00000081592 ENSMUSG00000087142 Nr4a3 Wdr31 ENSMUSG00000088367 Tm2d1 ENSMUSG00000088548 Tut4 Ipp Eif2b3 Zfp691 Smap2 ENSMUSG00000089588 Rragc Gm12905
Utp11 Zc3h12a Stk40 Gm12941 ENSMUSG00000077323 Trnau1ap Dnajc8 Ppp1r8 Rps6ka1 Sh3bgrl3 Aunip Syf2 Pnrc2 Id3 Otud3 Plekhm2 Dhrs3 Fbxo6 Lzic Nmnat1 H6pd Lrrc47 Ssu72 ENSMUSG00000096832 ENSMUSG00000105987
Abhd1 Gm43850 Gm24878 Sepsecs Anapc4 Gm43628 Gm42727 Aasdh Ythdc1 Cxcl9 Bmp2k Gm9484 ENSMUSG00000088742 Slc10a6 Zfp951 Gbp11 Dr1 Tmem175 Gak Crlf2 Ccdc121rt3 ENSMUSG00000085713 Mlec Triap1 Gatc
Cit Gm43274 Kntc1 Rsrc2 Atp6v0a2 Dhx37 Gm43752 Tmem248 Sbds Rcc1l B230377A18Rik Clip2 Gm42884 Eif4h Tmem270 Pom121 Rhbdd2 Por Slc12a9 Ap4m1 Mcm7 Eif3b Rnf216 Usp42 C1galt1
Gm15473 Gm42852 Garin1b Plxna4os1 Trbv12-1 Ezh2 Tra2a Herc3 Il12rb2 Usp39 Mob1a Tex261 Spr Nfu1 Rab43 Cnbp ENSMUSG00000107798 Tmem43 Chchd4 Foxp1 Edem1 Ogg1 Gm15492 Jagn1 Gm26982
Tmem40 Plxnd1 Rassf4 Atp6v1e1 Pex26 C1rb Tulp3 Gm26770 Lrp6 Recql Golt1b Dnai7 ENSMUSG00000087277 Itpr2 Gm15929 Gm15931 Kmt5c Gm45133 Zfp787 Gm45841 Zc3h4 Tmem160 Clasrp Apoc2 Atp1a3
Pafah1b3 Bckdha Exosc5 Rab4b Zfp607b Dyrk1b ENSMUSG00000063623 Capns1 Lin37 Fxyd5 ENSMUSG00000070606 Klk1b12-ps Pold1 Pnkp Ppfia3 Mtag2 Gm45619 Gm45442 Nomo1 Gm5331 Uevld Gm14377 Gas2 Gm44616 Gm44936
Klf13 Snrpa1 Ticrr Unc45a Gm39043 Abhd17c ENSMUSG00000097016 Gm22177 Ccdc89 Ankrd42 Gm37008 Pak1 Acer3 Rrp8 Ilk Dennd5a Btbd10 Knop1 Iqck Eef2k Sgf29 2510046G10Rik Ypel3 ENSMUSG00000055323 Gm57854
Zfp771 Itgal Zfp688 Zfp689 B130055M24Rik Rnf40 Cfap119 Orai3 Rusf1 Chst15 Lhpp Gm15582 Inpp5a Hras Lrrc56 Cars1 ENSMUSG00000086828 Tpcn2 Trappc5 Gm45231 Ank1 Gpat4 ENSMUSG00000103925 Fnta Gsr
Gm29243 ENSMUSG00000110178 Tnks ENSMUSG00000085672 Rex1bd Calr3 1700030K09Rik Pkn1 Ddx39a Misp3 Mir1199 Dcaf15 Adcy7 Cyld Ciapin1 Coq9 Matcap1 ENSMUSG00000110611 Atp6v0d1 ENSMUSG00000104168 Tsnaxip1 Ranbp10 Thap11 Pskh1 Nfatc3
Sntb2 Gabarapl2 Gm23677 Gan Hsbp1 Mbtps1 Zc3h18 Zfp276 Nrp1 Mir1903 Panx1 Mir199a-1 Ldlr ENSMUSG00000097155 ENSMUSG00000111856 Matcap2 Acad8 Thyn1 Hyls1 Pate2 Stt3a Slc37a2 Gm48081 Usp28 Rdx
Poglut3 Npat Idh3a Fbxo22 Adpgk Hexa Kif23 Fem1b Calml4 Pias1 2300009A05Rik Gm16759 Ciao2a Gm47047 Rnf111 Fbxo9 Morf4l1 Nmnat3 Pik3cb Cep70 Gm38327 Nprl2 Cyb561d2 Rhoa Tcta
Qrich1 Gm4644 Mir6236 Rp31-ps19 Clasp2 Tgfbr2 Plcd1 Xylb Ss18l2 Gpkow Uba1 Cdk16 Bcorl1 ENSMUSG00000090546 Zfp275 Irak1 Mir718 Mir5132 G6pdx F8 Spin4 ENSMUSG00000085314 Gm14902 Rps4x Taf9b
Prps1 Gm8202 Siah1b Cops5 Cspp1 Ncoa2 Gm20587 Zfp451 Gm37127 Hs6st1 Il1rl2 Gm23126 Tgfbrap1 AI597479 ENSMUSG00000099576 ENSMUSG00000084817 Stk17b Plcl1 1700066M21Rik 4930558J18Rik Ndufb3 Hycc2 Raph1 Ccnyl1 2810408I11Rik
Gm28818 ENSMUSG00000094655 Rpl37a Ttll4 Zfand2b Glb1l Stk16 Slc16a14 Gm28100 Gm37914 ENSMUSG00000103996 Gm38130 ENSMUSG00000088371 Lrrfip1 D2hgdh Gm28404 Phlpp1 Gm20753 ENSMUSG00000100247 Mir3473f Insig2 Gm37174 Mapkapk2 Rab7b Nuak2
ENSMUSG00000096712 Ube2t Zfp281 Platr23 Gm15479 Gm46246 Gm37731 Mir199a-2 Dnm3os Gm16587 Creg1 ENSMUSG00000103400 Pogk Cd84 Smyd3 Ahctf1 ENSMUSG00000073486 Parp1 Gm18036 ENSMUSG00000103722 Fbxo28 Trp53bp2 ENSMUSG00000073482 Mia3 1700112H15Rik
Lpgat1 Utp25 Hsd11b1 Plekhg1 Mtrf1l Pcmt1 Utrn Gm48845 Gm48563 Vnn3 Gm48045 Tspyl1 Fyn Amd1 ENSMUSG00000111108 Prep Gcc2 Vsir Tysnd1 Kifbp ENSMUSG00000112619 Cabcoco1 Tfam ENSMUSG00000084622 Cabin1
Smarcb1 Krtap12-21 Cirbp Sf3a2 Plekhj1 Sppl2b Lsm7 Fzr1 Tle6 Tdg Nup37 Parpbp Hal Socs2 Gm34921 Gm19233 Tmtc2 Atxn7l3b ENSMUSG00000097185 Gm48591 ENSMUSG00000112539 Slc16a7 Tspan31 A730063M14Rik ENSMUSG00000098057
Gm47200 Inhbe Gm23996 Coq10a Rnf41 Cdk2 Limk2 ENSMUSG00000086839 Purb 4930512M02Rik Ikzf1 ENSMUSG00000085652 Etaa1 ENSMUSG00000086468 ENSMUSG00000093168 Xpo1 Eml6 Psme4 Kcnip1 Pank3 Lsm11 Flt4 Tbc1d9b Mgat4b Gm11188
Fnip1 ENSMUSG00000086039 Slc36a2 Mfap3 Fam114a2 Rnf187 Snap47 Jmjd4 Flii Natd1 Map2k3 Asgr2 Pelp1 Camta2 Ctns Shpk Abr Tmigd1 Proca1 Poldip2 Vma12 Tmem97 Nf1 ENSMUSG00000070354 Evi2a
ENSMUSG00000084969 ENSMUSG00000109297 Ccl7 Cct6b Zfp830 Ggnbp2 Ints2 Rnft1 ENSMUSG00000088184 Mir142b Mir142 Gm11574 Mien1 Gm12352 Csf3 Cdc6 Rara Top2a Ghdc Becn1 ENSMUSG00000064702 Slc25a39 ENSMUSG00000085733 Tanc2 Snord104
Gm22711 ENSMUSG00000105884 Gm11707 Mir6932 Fam20a Fbf1 Srp68 Tmc6 Ccdc40 Tbc1d16 Aatk Tepsin Ndufaf8 P4hb Arhgdia ENSMUSG00000102881 Mafg Cenpx Lrrc45 Sectm1a Gm26520 ENSMUSG00000077830 Rnaseh1 Ifrd1 Gm7008
Mir1938 ENSMUSG00000064663 Gm10465 Sptssa Sec23a Lrr1 Frmd6 ENSMUSG00000113900 Actr10 Rad51b ENSMUSG00000112545 Ltbp2 ENSMUSG00000091942 Gpr65 Gm26839 Rps6ka5 Papola ENSMUSG00000113361 Gm26912 Gm48405 Trmt61a 9230104M06Rik Tex22 Zfp386 Rapgef5
Macc1 Larp4b Gm48783 Gm48776 Stard3nl Gm42683 H1f4 Gm47150 ENSMUSG00000089131 ENSMUSG00000097375 Thoc3 Hk3 Tmed9 Tifab Qng1 ENSMUSG00000110393 Zfp369 Sdha Ccdc127 ENSMUSG00000077337 Gm8288 Arrdc3 ENSMUSG00000089827 Gm48566 Fam151b
Gcnt4 Slc30a5 Sgtb Adamts6 Parp8 Atxn7 Mrps16 Gm49616 Bap1 Timm23 Parg ENSMUSG00000115523 Cgrrf1 ENSMUSG00000061510 Rnase6 Ripk3 Pspc1 Ctsb Kif13b Extl3 ENSMUSG00000098365 Mir6539 Ppp3cc Gm48931 Gm30246
Naa16 Tdrd3 Ednrb Rap2a Oxct1 Gm5468 ENSMUSG00000115204 Retreg1 Otulin Ywhaz Ubr5 Eif3e Ebag9 9130401M01Rik Tyw2 Sla St3gal1 Zfp623 Puf60 Adck5 Rac2 Fam227a ENSMUSG00000116125 Rrp7a Mir6958
Alg10 Mir7648 Ddx23 Arf3 Bcdin3d Letmd1 ENSMUSG00000097827 Rarg Atp5mc2 Mir688 Mettl22 ENSMUSG00000098652 Smpd4 AA914427 Comt Hira Mrpl40 Dvl3 Gm16618 Psmd2 Vps8 9230117E06Rik Osbpl11 Umps Gm15829
Wdr5b Csta2 Stfa3 Cd86 Gm15591 Gm26369 Cep97 Arl6 4930547E14Rik Mir99ahg Gm49626 Gm49723 1600002D24Rik C2cd2 Rsph3b Gm49719 Qki Gpr31b Pdcd2 Gm6712 Lix1 Zfp52 Pkmyt1 Flywch1 Gm16275
Prss30 Eci1 Pgp Capn15 1700022N22Rik Decr2 Gm50275 Zbtb9 Gm50253 Ggnbp1 Taf11 Ppil1 Gm50068 Pi16 ENSMUSG00000089622 Zfp101 Adamts10 Hnrnpm H2-Ob Nelfe Skic2 Polr1has Polr1h Crisp1 Mad2l1bp
Oard1 Dazl Sh3gl1 Dpp9 Uhrf1 Vav1 1700016K05Rik Dpy30 Ttc27 Dhx57 Sos1 Ppm1b 1110020A21Rik ENSMUSG00000117395 Svil Rock1 Gm50093 Rprd1a Ammecr1l Polr2d Gm26533 ENSMUSG00000089529 Bin1 Gm10548 Kdm3b
Lrrtm2 Slc35a4 Apbb3 Pcdhac2 Gnpda1 Pggt1b Arhgef37 Adrb2 Gm9949 ENSMUSG00000091695 Seh1l Gm26910 Ska1 Gm45871 Tesmin Aip Coro1b Mir6985 A930001C03Rik Bbs1 Peli3 Gm50315 Gm37376 Gm50151 Fermt3
Gm50343 Cd5 Or5b24 Vps13a ENSMUSG00000046388 Smc5 Gm50308 Pdcd1lg2 Stambpl1 Btaf1 Pik3ap1 Hoga1 Slc25a28 Ldb1 Fbxl15 Cuedc2 Slc68a1 Zfp950 Gm13185 Gm23691 Gm13391 Gm37730 Gm13459 Arrdc1 Tubb4b
Tmem250 Card9 Agpat2 Gfi1b Kyat1 BC005624 Usp20 Uck1 Lcn2 Slc25a25 Zbtb43 Rab14 Dab2ip Gm13474 Wdr38 ENSMUSG00000085755 Mmadhc Gm13483 Baz2b Marchf7 ENSMUSG00000086578 Gca Pdk1 Atf2 Atp5mc3
Dusp19 Gm13686 Itgav Arfgap2 Gm13872 Gm13996 Nat10 Lpcat4 Haus2 Lrrc57 Pdia3 Catsper2 Fahd2a Pdyn Snrpb Dnaaf9 Mavs Kif16bos Snord17 Kiz Pygb Abhd12 Uqcc1 Epb41l1 Pcif1
ENSMUSG00000085274 Gm14267 Cse1l ENSMUSG00000085949 Ctsz Dnajc5 ENSMUSG00000088229 Zfp704 Gm17806 Fabp4 Sirpb1a Sirpb1c Trim55 Gm43674 Tbl1xr1 Sec62 ENSMUSG00000097786 6430590A07Rik Gm37199 Elf2 Gm38200 ENSMUSG00000104161 Nhlrc3 Proser1 Supt20
Rnf13 Gm3513 Tmem131l Cd1d1 Ssr2 ENSMUSG00000093390 Trim46 Pmvk Ube2q1 4632404H12Rik Hax1 Gm19710 Rab13 S100a8 Prpf3 Gm26594 Ciart Anp32e ENSMUSG00000094812 Pias3 Gm15986 Cttnbp2nl ENSMUSG00000104835 Ampd2 Gm12500
Sars1 Stxbp3 Dbt ENSMUSG00000057359 Mir760 ENSMUSG00000105057 Bcar3 Ostc Fubp1 Rpl29-ps1 Acadm Wwp1 Tstd3 Ndufaf4 Gm11903 Pnrc1 Gm12366 Dnajb5 Rusc2 Arhgef39 Coro2a ENSMUSG00000080850 Mexis ENSMUSG00000081504 Rad23b
Hsdl2 Pole3 4933430I17Rik Zdhhc21 Mllt3 Gm12631 Gm12609 Gm25124 Tmem61 Cmpk1 Plk3 ENSMUSG00000096280 Mir6398 Gm12915 Lsm10 Zfp362 Pef1 Zcchc17 Snrnp40 ENSMUSG00000070717 Nudc Dhdds Fuca1 Ctrc Icmt
ENSMUSG00000105800 Gtpbp10 Sri Gm15730 Dbf4 Slc25a40 Cd36 ENSMUSG00000086769 Ppm1g Gpn1 Gm43660 Mrpl33 Fam53a ENSMUSG00000097271 Ablim2 Gm42711 Gm43184 Dhx15 Smim20 Pgm2 4930425K10Rik Exoc1 Pf4 Cxcl2 Septin11
Gm43173 Golga3 ENSMUSG00000086247 Fbrsl1 Alkbh2 Coq5 Dynll1 ENSMUSG00000086368 Gm14508 Mapkapk5 Adam1a Gm42878 Gm38102 AI480526 Mlxip Ogfod2 ENSMUSG00000085433 Arl6ip4 Gm6598 Cux1 ENSMUSG00000090873 Ppp1r35 Mepce Pilrb1 Zfand2a
Mafk Mrm2 Nudt1 Wipi2 Kdelr2 Gm20635 Kpna7 Arpc1b Zkscan14 D5Ertd605e Vps50 4930528H21Rik Pon3 Phf14 Tmem106b D830026I12Rik Capza2 Slc35b4 Akr1b1 Fam131b Pdia4 Zfp862-ps Ggct Il23r Gm23346
Rnf103 Rnf181 Ggcx Dnah6 Suclg1 Alms1 Dusp11 4930553P18Rik ENSMUSG00000093162 ENSMUSG00000108120 Copg1 Eefsec ENSMUSG00000107561 Slc41a3 Gm45217 Kbtbd8 ENSMUSG00000085413 Frmd4b Setmar Mbd4 Ift122 Slc2a3 Necap1 Mlf2 Nop2
Ccnd2 Gabarapl1 ENSMUSG00000097675 C2cd5 Ccdc91 ENSMUSG00000072660 Etfbkmt Gm36371 Zfp28 Zscan22 Ccdc61 Dmpk Apoe Zfp61 Rabac1 Numbl ENSMUSG00000084974 Gm20479 Zfp607a Gm44710 Paf1 Med29 Sirt2 Nfkbib Zfp790
Zfp27 Mir7668 Pdcd2l Gm45096 AW146154 Gm20449 Klk1b7-ps Emc10 Garin5a Gm15545 Prmt1 Ftl1 Adamts17 Cib1 Gdpgp1 Prc1 Iqgap1 Btbd1 Tmc3 Rab38 Ddias Gm15416 Ndufc2 Rsf1 Aamdc
Gm44507 Gm18943 Ucp2 Folr1 Gm24846 Ipo7 B430319F04Rik Ctr9 Zbed5-ps ENSMUSG00000110207 Gm23229 Coq7 Pdzd9 ENSMUSG00000108935 Ubfd1 Ears2 Katnip Gtf3c1 Sbk1 Taok2 Gm44735 Pagr1a Pagr1b ENSMUSG00000108760 Pycard
Gm45205 Mcmbp Zranb1 Spef1l Mir210 Nap1l4 Gm44784 ENSMUSG00000110245 Xkr5 ENSMUSG00000054822 Adam3 Thap1 Rbpms ENSMUSG00000110015 Fgf20 Micu3 Mir7666 Gm16192 Mfap3l ENSMUSG00000109930 Nek1 Homer3 Slc27a1 Zfp882 Hsh2d
Tmem38a Nwd1 Arhgap10 ENSMUSG00000097882 Zfp827 Calr ENSMUSG00000087685 Brd7 Cfap263 Cbfb Tango6 Ddx19b ENSMUSG00000110592 Sdr42e1 Spg7 Afg3l1 ENSMUSG00000110498 Tomm20 Kbtbd3 Aasdhppt Mmp27 Jrkl ENSMUSG00000111540 Bkgd Slc36a4
Fbxl12 Ubl5 Mrpl4 Cdc37 Dpy19l1 Gm47772 Gm25346 St3gal4 Ddx25 Pus3 Or8g37 Or8g2 ENSMUSG00000110747 Dpagt1 Sidt2 Gm47197 Gm47957 Ppcdc Cox5a Edc3 Smad3 Plekho2 Tpm1 Myo1e Adam10
Aqp9 Zfp280d Gm27253 Ccpg1 Pierce2 9430037G07Rik Slc25a36 Nudt16 Tlr9 Tusc2 ENSMUSG00000102324 Gmppb Apeh Prkar2a Camp Glb1 Tmppe Stt3b Dlec1 Acaa1a Ctnnb1 Zfp445 Ccr3 Ccr5 2010315B03Rik
Wdr13 Gm14493 5730405O15Rik Cask Gm14636 Dock11 Gm37564 Phf6 Htatsf1 ENSMUSG00000085284 Idh3g Ssr4 Arhgap4 Hcfc1 Gm14846 Fundc2 Gm14742 Gm14848 Pbdc1 Tlr13 Apool Pfkfb1 ENSMUSG00000077743 Piga Arhgap6
Eya1 Tmem70 Ogfrl1 Spata31e2 Cnnm3 Ankrd39 Tsga10 Gm26805 Slc67a2 Gm37242 Ankrd44 Gm8292 Gm29596 Gm18829 Chpf Tmem198 Wdfy1 Gpr55 Scarna6 Dgkd Ugt1a6a Cops9 Stk25 Macir Gm37779
Zcchc2 Gm7160 Bcl2 Platr1 Timm17a Nav1 Glrx2 Edem3 2810414N06Rik Gm37669 Ier5 Stx6 Fam20b Gm36975 Gm22489 F5 Gm4847 Gm37904 Aldh9a1 Pcp4l1 Lin9 ENSMUSG00000054135 Aida Brox Ints7
Dtl Gm26674 Hivep2 Gm46188 ENSMUSG00000110967 Hbs1l Aldh8a1 E030030I06Rik ENSMUSG00000097012 Stx7 Marcks Gtf3c6 Cep57l1 Sesn1 ENSMUSG00000111171 Gm35154 ENSMUSG00000098409 ENSMUSG00000112212 Gm47644 Micu1 Slc29a3 Gm36750 Pald1 ENSMUSG00000105203 Hnrnph3
Nrbf2 Ube2d1 Dnmt3l Pwp2 ENSMUSG00000112433 Ptbp1 E130317F20Rik ENSMUSG00000111897 Midn Gamt Csnk1g2 Ap3d1 Map2k2 Pias4 Chst11 Ikbip Apaf1 Slc25a3 Elk3 Gm18391 Gm47669 Poc1b Gm34574 Rlig1 Ppp1r12a
Tmem19 Yeats4 Gm48772 ENSMUSG00000112402 Llph Gm50454 Spryd4 Cs Gm22471 Urgcp Ube2d-ps Tmed4 Ppia Gm22123 ENSMUSG00000085665 Cfap36 Npm1 Ccng1 Clk4 Msantd5l Cdkl3 Slc22a4 Cdc42se2 Hint1 Slc36a1os
Gm12258 Mrpl55 2610507I01Rik Arf1 Med9 Med9os Usp22 Gm45605 Ncor1 Snord49b Snord49a 2410006H16Rik Kcnab3os Mpdu1 Mir1934 Gm21988 Rnasek Arrb2 Gm12316 Scimp Ncbp3 Myo1c Dbil5 Gemin4 Ccnq
Slfn4 Aatf Gdpd1 Smg8 ENSMUSG00000096205 ENSMUSG00000099291 ENSMUSG00000104856 ENSMUSG00000098925 ENSMUSG00000105115 ENSMUSG00000084796 Coil Pdk2 Thra Lsm12 Hdac5 Mir8101 Grn Spata32 Mettl2 Ftsj3 Psmc5 Abca6 Cog1 Nat9 Slc38a12
Tsen54 Unc13d Foxj1 Pgs1 Rptor Baiap2 Gm11767 Hgs Arl16 Pum2 Nbas Gm47713 Trappc12 Dld ENSMUSG00000112171 Gemin2 Fkbp3 Hspa2 4930426I24Rik Dcaf5 Gm48242 Acyp1 Ift43 Ahsa1 ENSMUSG00000106561
Snw1 Gm47567 Spata7 ENSMUSG00000113102 Foxn3 Kcnk13 Calm1 Ifi27l2a ENSMUSG00000113722 Glrx5 Clba1 ENSMUSG00000097476 Tedc1 ENSMUSG00000094787 Ighv1-56 ENSMUSG00000091087 Gm18955 Akr1c18 Gm48889 Cdk13 Rala ENSMUSG00000113528 H2bc11 H2ac11 ENSMUSG00000105433
Abt1 ENSMUSG00000104997 H1f2 H3c3 H4c2 ENSMUSG00000075029 Acot13 Tdp2 ENSMUSG00000114732 Gm26877 ENSMUSG00000114585 Tmem170b ENSMUSG00000100071 Gm37238 ENSMUSG00000095214 Fbxw17 Pcbd2 Ubqln1 ENSMUSG00000076246 Zfp935 Slc35d2 Cep72 Gm47467 Glrx Adgrv1
Tmem161b A230107N01Rik Gm48133 Fcho2 Naip5 Naip6 Naip1 3830408C21Rik Smim15 Chchd1 ENSMUSG00000097577 Tkt ENSMUSG00000082475 Cdkn3 Fbxo34 Gm49307 Gm49038 Mettl17 Slc7a7 Gm26225 Ppp2r2a Chmp7 Gm4606 Rcbtb2 Lrch1
Zc3h13 Cnmd Gm49093 Fyb1 Gm38341 Cpq Rnf19a Zfp707 ENSMUSG00000116120 Zfp7 Gm49527 Sh3bp1 Cby1 Rpl3 ENSMUSG00000105167 L3mbtl2 n-R5s41 Ndufa6 Trmu Gm49548 Sco2 ENSMUSG00000116237 ENSMUSG00000097643 Gm49173 Asb8
Nckap5l Racgap1 Myg1 Map3k12 D930007P13Rik Copz1 Zfp597 Gm49960 Ntan1 ENSMUSG00000099314 Ppm1f Mapk1 Sdf2l1 Ess2 Gm42870 Eif4g1 Il1rap Dlg1 Pigx Cep19 Tfrc Hacd2 ENSMUSG00000116840 Cblb Pcnp
Riox2 Gbe1 Gart Smim11 Prdm15 A630089N07Rik Zdhhc14 3300005D01Rik T2 Gm7177 BC002059 ENSMUSG00000097379 Fpr1 9330136K24Rik Zfp948 Zfp760 Zfp994 Zfp946 ENSMUSG00000117488 Abca3 Abca17 Tsc2 Nthl1 Tbl3 Hagh
Fahd1 Chtf18 Rpusd1 Dusp1 Bnip1 ENSMUSG00000117007 Gm50226 Abcg1 Wdr4 Gm50103 Pknox1 Akap8 Rasal3 Zfp952 Zfp414 Ndufa7 Rps28 Rgl2 B3galt4 Gm50335 Atf6b ENSMUSG00000084750 Enpp4 F630040K05Rik Polh
Xpo5 Abcc10 Mea1 Klhdc3 Trem4 Sgo1 Hdgfl2 Tnfaip8l1 Ranbp3 Lpin2 Lclat1 Morn2 Srbd1 ENSMUSG00000117359 Impact B4galt6 Sap130 Gypc Cdc23 Snora74a Gm50199 Ndufa2 Ik Dele1 1700086O06Rik
Rbm22 Synpo Slc26a2 Fech Elac1 Me2 Ctif Pias2 Zfp236 Gm10524 Zfp516 Ppp6r3 Rad9a Gm30082 Slc29a2 Rab1b Znrd2 Gm50387 Ccdc88b Gm24452 Nxf1 ENSMUSG00000114220 ENSMUSG00000118330 Gm28935 ENSMUSG00000099757
ENSMUSG00000111118 Psat1 Rfk D930032P07Rik Brd10 Gm50373 Gm29946 Rpp30 ENSMUSG00000087579 Tbc1d12 Frat1 Pgam1 Zfyve27 Erlin1 Npm3 Gm15491 Hps6 Gbf1 Sufu Borcs7 Pdcd11 Atp5mk Sfr1 Add3 Mxi1
Camk1d Taf3 8030442B05Rik 4930426L09Rik Pip4k2a Sapcd2 Ttf1 Golga2 Swi5 Traf1 Morn5 Ndufa8 ENSMUSG00000092660 Gm13616 Api5 Prr5l Elp4 Immp1l Mettl15 Lin7c Emc7 Zfp770 Cdin1 Gm13977 Eif2ak4
Bub1b Rpusd2 Stard9 Ctdspl2 Mageb3 Trim69 ENSMUSG00000081219 Cep152 Dusp2 Mtln Gm14010 Gm56350 Pank2 Kif16b Rrbp1 Gm11759 Gzf1 Cst7 Sdcbp2 Csnk2a1 ENSMUSG00000083732 Gm14173 ENSMUSG00000076230 Tgm2 Srsf6

Transcription factor: Stat1 (signal transducer and activator of transcription 1)
